Set: pi1
Species: Homo sapiens
Database: Enrichr library Jensen TISSUES
Set type: genes or proteins expressed in a tissue or cell type
Resource: http://tissues.jensenlab.org/

Genes (23):
GSTT1, KCNA3, GSTM4, ST8SIA5, SERPINB13, ST8SIA6, DPP6, GSTP1, SERPINB10, STX1A, GSTM1, ISL1, PPEF1, GSTM2, HPGDS, PPP6C, SERPINB9, SERPINB5, GSTM3, SERPINB8, SERPINA4, KCNA1, KCNA2
